Organism: Homo sapiens
Source: Enrichr library Rare Diseases AutoRIF Gene Lists
Set type: genes associated with a disease
Resource: https://amp.pharm.mssm.edu/geneshot/

Genes (45):
- AANAT (aralkylamine N-acetyltransferase)
- AGL (amylo-alpha-1,6-glucosidase and 4-alpha-glucanotransferase)
- ASMT (acetylserotonin O-methyltransferase)
- BRAF (B-Raf proto-oncogene, serine/threonine kinase)
- CD24 (CD24 molecule)
- CD34 (CD34 molecule)
- CD4 (CD4 molecule)
- CD99 (CD99 molecule (Xg blood group))
- CDK4 (cyclin dependent kinase 4)
- CDKN2A (cyclin dependent kinase inhibitor 2A)
- CLDN3 (claudin 3)
- COL11A1 (collagen type XI alpha 1 chain)
- CRB3 (crumbs cell polarity complex component 3)
- EGFR (epidermal growth factor receptor)
- EPCAM (epithelial cell adhesion molecule)
- ERBB2 (erb-b2 receptor tyrosine kinase 2)
- GFAP (glial fibrillary acidic protein)
- HOXD13 (homeobox D13)
- HP (haptoglobin)
- IDH1 (isocitrate dehydrogenase (NADP(+)) 1)
- IDH2 (isocitrate dehydrogenase (NADP(+)) 2)
- KRT18 (keratin 18)
- MDM2 (MDM2 proto-oncogene)
- MIB1 (MIB E3 ubiquitin protein ligase 1)
- MKI67 (marker of proliferation Ki-67)
- MTOR (mechanistic target of rapamycin kinase)
- NKX2-1 (NK2 homeobox 1)
- NSF (N-ethylmaleimide sensitive factor, vesicle fusing ATPase)
- OLIG2 (oligodendrocyte transcription factor 2)
- OPN4 (opsin 4)
- POLE (DNA polymerase epsilon, catalytic subunit)
- POR (cytochrome p450 oxidoreductase)
- POU4F2 (POU class 4 homeobox 2)
- PRAME (PRAME nuclear receptor transcriptional regulator)
- PRKCA (protein kinase C alpha)
- PTPRS (protein tyrosine phosphatase receptor type S)
- REN (renin)
- RFX3 (regulatory factor X3)
- RGS16 (regulator of G protein signaling 16)
- SLC22A3 (solute carrier family 22 member 3)
- SOX4 (SRY-box transcription factor 4)
- TEP1 (telomerase associated protein 1)
- TERT (telomerase reverse transcriptase)
- TP53 (tumor protein p53)
- TTR (transthyretin)

Gene list: Chordoid glioma of the third ventricle
